# retinoic acid receptor signaling pathway

Organism: Homo sapiens
Source: miEAA, miRPathDB GO Biological process mature

microRNAs (4):
hsa-miR-126-3p, hsa-miR-138-5p, hsa-miR-203a-5p, hsa-miR-423-3p
